Organism: Homo sapiens
Source: miEAA, NPInter mature

microRNAs (5):
- hsa-miR-186-3p
- hsa-miR-324-3p
- hsa-miR-652-3p
- hsa-miR-766-3p
- hsa-miR-93-3p

microRNA set: RPL27
